Set: neck flexor weakness
Species: Homo sapiens
Database: Harmonizome dataset HPO Gene-Disease Associations
Description: Weakness of the muscles involved in neck flexion (sternocleidomastoid, longus capitus, longus colli, and scalenus anterior). (Human Phenotype Ontology, HP_0003722)
Link: http://compbio.charite.de/hpoweb/showterm?id=HP:0003722
Set type: phenotype
Association: gene-phenotype associations by mapping disease genes to disease phenotypes
Measurement: association by data aggregation

Genes (7):
NEB, MYOT, TTN, KBTBD13, ACTA1, TRIM32, CNBP
